GO term: exonuclease activity
Species: Sus scrofa
Database: Gene Ontology annotations
Description: Catalysis of the hydrolysis of ester linkages within nucleic acids by removing nucleotide residues from the 3' or 5' end.
Identifier: GO:0004527
Parent terms: is a nuclease activity; is a hydrolase activity, acting on ester bonds
Child terms with annotated genes: phosphodiesterase I activity (4); DNA exonuclease activity (47); RNA exonuclease activity (33); 3'-5' exonuclease activity (71); 5'-3' exonuclease activity (15)
Aspect: molecular function
Evidence codes: IBA biological aspect of ancestor; IEA electronic annotation; ISS sequence or structural similarity

Genes annotated directly (1):
- ISG20 (interferon stimulated exonuclease gene 20): enables, IEA; IBA; ISS

Genes annotated directly: enables, IEA (5):
XRN2, XRN1, ENPP1, WRN, PDE12

Genes annotated directly: enables, IEA; IBA (6):
- A0A8W4FMS6
- AEN (apoptosis enhancing nuclease)
- ISG20L2 (interferon stimulated exonuclease gene 20 like 2)
- REXO1 (RNA exonuclease 1 homolog)
- REXO4 (REX4 homolog, 3'-5' exonuclease)
- REXO5 (RNA exonuclease 5)

Further genes annotated to more specific terms (80):
- TATDN1 (TatD DNase domain containing 1)
- ERI2 (ERI1 exoribonuclease family member 2)
- A0A8W4FP87
- TRIR (telomerase RNA component interacting RNase)
- MRE11 (MRE11 homolog, double strand break repair nuclease)
- POLE (DNA polymerase epsilon, catalytic subunit)
- EXOG (exo/endonuclease G)
- NOCT (nocturnin)
- ERI3 (ERI1 exoribonuclease family member 3)
- DIS3L2 (DIS3 like 3'-5' exoribonuclease 2)
- A0A8W4F6J9
- USB1 (U6 snRNA biogenesis phosphodiesterase 1)
- DCLRE1B (DNA cross-link repair 1B)
- MYG1 (MYG1 exonuclease)
- DCLRE1A (DNA cross-link repair 1A)
- TOE1 (target of EGR1, exonuclease)
- A0A8W4FNM0
- PAN2 (poly(A) specific ribonuclease subunit PAN2)
- CNOT6 (CCR4-NOT transcription complex subunit 6)
- EXD1 (exonuclease 3'-5' domain containing 1)
- A0A8W4FHZ5
- APEX2 (apurinic/apyrimidinic endodeoxyribonuclease 2)
- APLF (aprataxin and PNKP like factor)
- SUPV3L1 (Suv3 like RNA helicase)
- A0A8W4FG58
- A0A8W4FLX7
- PARN (poly(A)-specific ribonuclease)
- A0A5G2QRS4
- A0A8W4FBK5
- DCP2 (decapping mRNA 2)
- TREX1 (three prime repair exonuclease 1)
- A0A287A5G4
- A0A5G2QJ65
- A0A5G2QYA5
- MEIOB (meiosis specific with OB-fold)
- A0A5G2QVR3
- A0A8W4FN76
- EXD3 (exonuclease 3'-5' domain containing 3)
- EXD2 (exonuclease 3'-5' domain containing 2)
- NME7 (NME/NM23 family member 7)
- CNOT8 (CCR4-NOT transcription complex subunit 8)
- A0A8W4FAP3
- EXOSC10 (exosome component 10)
- PLD4 (phospholipase D family member 4)
- NME5 (NME/NM23 family member 5)
- A0A5G2R5Q3
- HELZ2 (helicase with zinc finger 2)
- A0A8W4FDG2
- CNOT7 (CCR4-NOT transcription complex subunit 7)
- DIS3L (DIS3 like exosome 3'-5' exoribonuclease)
- APEX1 (apurinic/apyrimidinic endodeoxyribonuclease 1)
- DCLRE1C (DNA cross-link repair 1C)
- A0A8W4F6M0
- POLD1 (DNA polymerase delta 1, catalytic subunit)
- NME8 (NME/NM23 family member 8)
- ENPP3 (ectonucleotide pyrophosphatase/phosphodiesterase 3)
- PLD3 (phospholipase D family member 3)
- PNLDC1 (PARN like ribonuclease domain containing exonuclease 1)
- FEN1 (flap structure-specific endonuclease 1)
- A0A8W4FPC2
- CNOT6L (CCR4-NOT transcription complex subunit 6 like)
- ERI1 (exoribonuclease 1)
- CNOT1 (CCR4-NOT transcription complex subunit 1)
- RAD9A (RAD9 checkpoint clamp component A)
- A0A5G2R788
- A0A8W4FG25
- EXO5 (exonuclease 5)
- FAN1 (FANCD2 and FANCI associated nuclease 1)
- EXO1 (exonuclease 1)
- ENPP2 (ectonucleotide pyrophosphatase/phosphodiesterase 2)
- REXO2 (RNA exonuclease 2)
- NME1 (NME/NM23 nucleoside diphosphate kinase 1)
- MGME1 (mitochondrial genome maintenance exonuclease 1)
- PAN3 (poly(A) specific ribonuclease subunit PAN3)
- PNPT1 (polyribonucleotide nucleotidyltransferase 1)
- RAD50 (RAD50 double strand break repair protein)
- DIS3 (DIS3 homolog, exosome endoribonuclease and 3'-5' exoribonuclease)
- A0A5G2RD02
- POLG (DNA polymerase gamma, catalytic subunit)
- A0A8W4FH15
